COQ5 (Saccharomyces cerevisiae): relations recorded in curated interaction databases

COQ5 interacts with COQ3 (IntAct/BioGRID) [PMID 17391640, 25631044]; COQ4 (IntAct) [PMID 17391640]; COQ6 (BioGRID) [PMID 25631044]; COQ9 (IntAct/BioGRID) [PMID 17391640, 25631044, 28539364]; NAB2 (BioGRID) [PMID 19840948]; SSA1 (BioGRID) [PMID 26217697]; YIF1 (IntAct/BioGRID) [PMID 18719252].
COQ5 is affected by FAD(3-) (IntAct) [PMID 14681455, 24470391]; iron cation (IntAct) [PMID 14681455, 24470391].
COQ5 is in a complex with COQ3 (IntAct) [PMID 14681455, 24470391]; COQ4 (IntAct) [PMID 14681455, 24470391]; COQ6 (IntAct) [PMID 14681455, 24470391]; COQ9 (IntAct) [PMID 14681455, 24470391].